Organism: Mus musculus
Source: MSigDB 2026.2.Mm, Reactome pathways

Members (26):
Gnat3 Gnb1 Gnb3 Gng13 Itpr3 Scnn1a Scnn1b Scnn1g Tas1r1 Tas1r2 Tas1r3 Tas2r105 Tas2r107 Tas2r108 Tas2r118 Tas2r119 Tas2r120 Tas2r121 Tas2r126 Tas2r130 Tas2r136 Tas2r137 Tas2r138 Tas2r139 Tas2r140
Tas2r144

Gene list: REACTOME_SENSORY_PERCEPTION_OF_TASTE
Sensory perception of taste
Exact source: R-MMU-9717189
